Cellular inhibitor of apoptosis 2 (BIRC3)
Therapeutic Target Database, clinical trial target

Gene: BIRC3
Synonyms: hIAP1; hIAP-1; TNFR2TRAFsignaling complex protein 1; TNFR2-TRAF-signaling complex protein 1; RNF49; RING-type E3 ubiquitin transferase BIRC3; RING finger protein 49; MIHC; Inhibitor of apoptosis protein 1; IAP1; IAP homolog C; CIAP2; C-IAP2; Baculoviral IAP repeatcontaining protein3; Baculoviral IAP repeat-containing protein 3; Apoptosis inhibitor 2; API2
Class: Acyltransferase
EC number: EC 2.3.2.27
Function: Acts as an E3 ubiquitin-protein ligase regulating NF-kappa-B signaling and regulates both canonical and non-canonical NF-kappa-B signaling by acting in opposite directions: acts as a positive regulator of the canonical pathway and suppresses constitutive activation of non-canonical NF-kappa-B signaling. The target proteins for its E3 ubiquitin-protein ligase activity include: RIPK1, RIPK2, RIPK3, RIPK4, CASP3, CASP7, CASP8, IKBKE, TRAF1, and BCL10. Acts as an important regulator of innate immune signaling via regulation of Toll-like receptors (TLRs), Nodlike receptors (NLRs) and RIG-I like receptors (RLRs), collectively referred to as pattern recognition receptors (PRRs). Protects cells from spontaneous formation of the ripoptosome, a large multi-protein complex that has the capability to kill cancer cells in a caspase-dependent and caspase-independent manner. Suppresses ripoptosome formation by ubiquitinating RIPK1 and CASP8. Multi-functional protein which regulates not only caspases and apoptosis, but also modulates inflammatory signaling and immunity, mitogenic kinase signaling and cell proliferation, as well as cell invasion and metastasis.

Drugs by highest clinical status
Phase 3: AT-406 (inhibitor)
Patented: PMID25980951-Compound-27 (antagonist); PMID25980951-Compound-43 (antagonist); PMID25980951-Compound-1 (antagonist); PMID25980951-Compound-44 (antagonist)
Investigative: AZD5582 (antagonist)
